# mitochondrial complex IV deficiency nuclear type 13

Organism: Xenopus laevis
Source: Alliance of Genome Resources disease annotations
Evidence codes: IEA electronic annotation

A COX deficiency, infantile mitochondrial myopathy that has material basis in homozygous or compound heterozygous mutation in the COA6 gene on chromosome 1q42.

Associated genes (1):
- coa6.L (cytochrome c oxidase assembly factor 6 L homeolog): implicated via orthology, IEA based on COA6 (Hsa)

Identifier: DOID:0080360
Synonyms: CEMCOX4; COA6-RELATED CONDITION; fatal infantile cardioencephalomyopathy due to cytochrome c oxidase (COX) deficiency-4; fatal infantile cardioencephalomyopathy due to cytochrome c oxidase deficiency 4; MC4DN13
Parent terms: is a COX deficiency, infantile mitochondrial myopathy; is a autosomal recessive disease
